Organism: Homo sapiens
Source: Enrichr library Rare Diseases GeneRIF Gene Lists
Set type: genes associated with a disease
Resource: https://www.ncbi.nlm.nih.gov/gene/about-generif

Genes (12):
ABCD1, BCAP31, DNMT3B, GGCX, IL10, IL6, MCCC1, MCCC2, MTHFR, MTRR, PHOX2B, UGT1A1

Gene list: Carbon baby syndrome
